microRNA set: PAS complex (GO:0070772)
Species: Homo sapiens
Database: miEAA, GO Annotations indirect mature

microRNAs (20):
- hsa-miR-3941
- hsa-miR-5689
- hsa-miR-423-5p
- hsa-miR-329-3p
- hsa-miR-6882-5p
- hsa-miR-200c-3p
- hsa-miR-6768-5p
- hsa-miR-429
- hsa-miR-200b-3p
- hsa-miR-300
- hsa-miR-377-3p
- hsa-miR-603
- hsa-miR-381-3p
- hsa-miR-589-5p
- hsa-miR-8485
- hsa-miR-124-5p
- hsa-miR-362-3p
- hsa-miR-200a-3p
- hsa-miR-30c-2-3p
- hsa-miR-141-3p
